GO term: heart morphogenesis
Species: Macaca mulatta
Database: Gene Ontology annotations
Description: The developmental process in which the heart is generated and organized. The heart is a hollow, muscular organ, which, by contracting rhythmically, keeps up the circulation of the blood.
Identifier: GO:0003007
Parent terms: is a animal organ morphogenesis; part of heart development
Child terms with annotated genes: cardiogenic plate morphogenesis (1); embryonic heart tube morphogenesis (28); outflow tract morphogenesis (48); endocardial cushion morphogenesis (23); cardiac chamber morphogenesis (71); growth involved in heart morphogenesis (3); cardiac muscle tissue morphogenesis (36); cardiac epithelial to mesenchymal transition (13); heart formation (11); cell adhesion involved in heart morphogenesis (5)
Aspect: biological process
Evidence codes: IBA biological aspect of ancestor; IEA electronic annotation; ISS sequence or structural similarity

Genes annotated directly (4):
- CHD7 (chromodomain helicase DNA binding protein 7): involved in, IEA; IBA
- BMP4 (bone morphogenetic protein 4): involved in, IBA; IEA
- NIPBL (NIPBL cohesin loading factor): involved in, IBA; IEA
- TGFB2 (transforming growth factor beta 2): involved in, ISS; IEA

Genes annotated directly: involved in, IEA (9):
ALPK2 FLRT2 GATA4 HTR2B EPHB4 INSR DCHS1 TTN MYBPC3

Genes annotated directly: involved in, IBA (6):
BMP2, CCM2L, MESP1, MESP2, TBX19, TBXT

Further genes annotated to more specific terms (111):
- ACVR1 (activin A receptor type 1)
- ACVRL1 (activin A receptor like type 1)
- ADAMTS19 (ADAM metallopeptidase with thrombospondin type 1 motif 19)
- ADAMTS5 (ADAM metallopeptidase with thrombospondin type 1 motif 5)
- ADGRG6 (adhesion G protein-coupled receptor G6)
- ANKRD1 (ankyrin repeat domain 1)
- APLNR (apelin receptor)
- ASB2 (ankyrin repeat and SOCS box containing 2)
- BMP10 (bone morphogenetic protein 10)
- BMP7 (bone morphogenetic protein 7)
- BMPR1A (bone morphogenetic protein receptor type 1A)
- BMPR2 (bone morphogenetic protein receptor type 2)
- CCDC39 (coiled-coil domain 39 molecular ruler complex subunit)
- CDC42 (cell division cycle 42)
- CITED2 (Cbp/p300 interacting transactivator with Glu/Asp rich carboxy-terminal domain 2)
- CPE (carboxypeptidase E)
- CTNNB1 (catenin beta 1)
- DLL1 (delta like canonical Notch ligand 1)
- DLL4 (delta like canonical Notch ligand 4)
- DNAAF1 (dynein axonemal assembly factor 1)
- DNAAF19 (dynein axonemal assembly factor 19)
- DSP (desmoplakin)
- DVL1 (dishevelled segment polarity protein 1)
- DVL2 (dishevelled segment polarity protein 2)
- EDN1 (endothelin 1)
- EDNRA (endothelin receptor type A)
- EFNA1 (ephrin A1)
- ELN (elastin)
- EMP2 (epithelial membrane protein 2)
- ENG (endoglin)
- FGF8 (fibroblast growth factor 8)
- FOLR1 (folate receptor alpha)
- FOXF1 (forkhead box F1)
- FOXH1 (forkhead box H1)
- GATA3 (GATA binding protein 3)
- GATA5 (GATA binding protein 5)
- GATA6 (GATA binding protein 6)
- GJA5 (gap junction protein alpha 5)
- HAND1 (heart and neural crest derivatives expressed 1)
- HAND2 (heart and neural crest derivatives expressed 2)
- HAS2 (hyaluronan synthase 2)
- HES1 (hes family bHLH transcription factor 1)
- HEY2 (hes related family bHLH transcription factor with YRPW motif 2)
- HEYL (hes related family bHLH transcription factor with YRPW motif like)
- ID2 (inhibitor of DNA binding 2)
- IHH (Indian hedgehog signaling molecule)
- ILK (integrin linked kinase)
- ISL1 (ISL LIM homeobox 1)
- JAG1 (jagged canonical Notch ligand 1)
- LEMD2 (LEM domain nuclear envelope protein 2)
- LRP2 (LDL receptor related protein 2)
- MED1 (mediator complex subunit 1)
- MEGF8 (multiple EGF like domains 8)
- MYH6 (myosin heavy chain 6)
- MYL2 (myosin light chain 2)
- MYL3 (myosin light chain 3)
- MYLK2 (myosin light chain kinase 2)
- NKX2-5 (NK2 homeobox 5)
- NOG (noggin)
- NOTCH1 (notch receptor 1)
- NOTCH2 (notch receptor 2)
- NPHP3 (nephrocystin 3)
- NPY1R (neuropeptide Y receptor Y1)
- NPY2R (neuropeptide Y receptor Y2)
- NPY5R (neuropeptide Y receptor Y5)
- NRG1 (neuregulin 1)
- NRP2 (neuropilin 2)
- PARVA (parvin alpha)
- PITX2 (paired like homeodomain 2)
- PKD2 (polycystin 2, transient receptor potential cation channel)
- PKP2 (plakophilin 2)
- PLXND1 (plexin D1)
- POU4F1 (POU class 4 homeobox 1)
- PRICKLE1 (prickle planar cell polarity protein 1)
- PROX1 (prospero homeobox 1)
- RBM20 (RNA binding motif protein 20)
- RBP4 (retinol binding protein 4)
- RBPJ (recombination signal binding protein for immunoglobulin kappa J region)
- RYR1 (ryanodine receptor 1)
- RYR2 (ryanodine receptor 2)
- S1PR1 (sphingosine-1-phosphate receptor 1)
- SEMA3C (semaphorin 3C)
- SFRP2 (secreted frizzled related protein 2)
- SHOX2 (SHOX homeobox 2)
- SLIT2 (slit guidance ligand 2)
- SLIT3 (slit guidance ligand 3)
- SMAD2 (SMAD family member 2)
- SMAD6 (SMAD family member 6)
- SMAD7 (SMAD family member 7)
- SMO (smoothened, frizzled class receptor)
- SNAI1 (snail family transcriptional repressor 1)
- SOX11 (SRY-box transcription factor 11)
- SOX17 (SRY-box transcription factor 17)
- SOX4 (SRY-box transcription factor 4)
- SOX9 (SRY-box transcription factor 9)
- TBX2 (T-box transcription factor 2)
- TBX20 (T-box transcription factor 20)
- TBX3 (T-box transcription factor 3)
- TBX5 (T-box transcription factor 5)
- TGFB1 (transforming growth factor beta 1)
- TGFBR1 (transforming growth factor beta receptor 1)
- TGFBR2 (transforming growth factor beta receptor 2)
- TGFBR3 (transforming growth factor beta receptor 3)
- TNNC1 (troponin C1, slow skeletal and cardiac type)
- TNNT2 (troponin T2, cardiac type)
- VANGL2 (VANGL planar cell polarity protein 2)
- WNT11 (Wnt family member 11)
- WNT5A (Wnt family member 5A)
- ZFPM1 (zinc finger protein, FOG family member 1)
- ZFPM2 (zinc finger protein, FOG family member 2)
- ZIC3 (Zic family member 3)
